Gene set: Human adenovirus 21 maturation protein IVa2 (gene: IVa2)
Species: Homo sapiens
Database: Enrichr library Virus-Host PPI P-HIPSTer 2020
Set type: human proteins that interact, or are predicted to interact, with a virus or viral protein
Resource: http://phipster.org/

Genes (68):
- ABCA1 (ATP binding cassette subfamily A member 1)
- ABCA10 (ATP binding cassette subfamily A member 10)
- ABCA12 (ATP binding cassette subfamily A member 12)
- ABCA2 (ATP binding cassette subfamily A member 2)
- ABCA3 (ATP binding cassette subfamily A member 3)
- ABCA5 (ATP binding cassette subfamily A member 5)
- ABCA6 (ATP binding cassette subfamily A member 6)
- ABCA7 (ATP binding cassette subfamily A member 7)
- ABCA8 (ATP binding cassette subfamily A member 8)
- ABCA9 (ATP binding cassette subfamily A member 9)
- ABCB1 (ATP binding cassette subfamily B member 1)
- ABCB10 (ATP binding cassette subfamily B member 10)
- ABCB11 (ATP binding cassette subfamily B member 11)
- ABCB4 (ATP binding cassette subfamily B member 4)
- ABCB5 (ATP binding cassette subfamily B member 5)
- ABCB7 (ATP binding cassette subfamily B member 7)
- ABCB8 (ATP binding cassette subfamily B member 8)
- ABCB9 (ATP binding cassette subfamily B member 9)
- ABCC1 (ATP binding cassette subfamily C member 1 (ABCC1 blood group))
- ABCC10 (ATP binding cassette subfamily C member 10)
- ABCC11 (ATP binding cassette subfamily C member 11)
- ABCC12 (ATP binding cassette subfamily C member 12)
- ABCC2 (ATP binding cassette subfamily C member 2)
- ABCC3 (ATP binding cassette subfamily C member 3)
- ABCC4 (ATP binding cassette subfamily C member 4 (PEL blood group))
- ABCC5 (ATP binding cassette subfamily C member 5)
- ABCC6 (ATP binding cassette subfamily C member 6)
- ABCC8 (ATP binding cassette subfamily C member 8)
- ABCC9 (ATP binding cassette subfamily C member 9)
- ABCD2 (ATP binding cassette subfamily D member 2)
- ABCE1 (ATP binding cassette subfamily E member 1)
- ABCG2 (ATP binding cassette subfamily G member 2 (JR blood group))
- ABCG4 (ATP binding cassette subfamily G member 4)
- ABCG5 (ATP binding cassette subfamily G member 5)
- ABCG8 (ATP binding cassette subfamily G member 8)
- ATM (ATM serine/threonine kinase)
- BRCA1 (BRCA1 DNA repair associated)
- CFTR (CF transmembrane conductance regulator)
- CHTF18 (chromosome transmission fidelity factor 18)
- CSNK2A1 (casein kinase 2 alpha 1)
- CTNNB1 (catenin beta 1)
- ELAVL1 (ELAV like RNA binding protein 1)
- ESR1 (estrogen receptor 1)
- EZR (ezrin)
- FN1 (fibronectin 1)
- GRB2 (growth factor receptor bound protein 2)
- GSK3B (glycogen synthase kinase 3 beta)
- HSPA4 (heat shock protein family A (Hsp70) member 4)
- MSN (moesin)
- NEDD8 (NEDD8 ubiquitin like modifier)
- OPA1 (OPA1 mitochondrial dynamin like GTPase)
- RAD23B (RAD23 nucleotide excision repair protein B)
- SQSTM1 (sequestosome 1)
- SRC (SRC proto-oncogene, non-receptor tyrosine kinase)
- STAT1 (signal transducer and activator of transcription 1)
- STAT3 (signal transducer and activator of transcription 3)
- SUMO1 (small ubiquitin like modifier 1)
- SUMO2 (small ubiquitin like modifier 2)
- TAP1 (transporter 1, ATP binding cassette subfamily B member)
- TAP2 (transporter 2, ATP binding cassette subfamily B member)
- TARS1 (threonyl-tRNA synthetase 1)
- TERF1 (telomeric repeat binding factor 1)
- TERF2 (telomeric repeat binding factor 2)
- TK1 (thymidine kinase 1)
- UBB (ubiquitin B)
- UBC (ubiquitin C)
- UBD (ubiquitin like modifier D)
- VCP (valosin containing protein)
